Gene set: Ubiquitin
Species: Homo sapiens
Database: Enrichr library Pfam InterPro Domains
Set type: genes whose proteins contain a domain or belong to a family
Resource: ftp://ftp.ebi.ac.uk/pub/databases/interpro/

Genes (37):
IPR000626, UBTD1, SF3A1, UBQLN2, UBLCP1, UBQLN1, SUMO3, UBQLNL, UBQLN4, HERPUD1, SACS, TMUB2, DDI1, UBL7, RAD23B, BAG6, SUMO4, ISG15, UBD, MIDN, SUMO1, UBTD2, DDI2, IKBKB, UBL4A,
ZFAND4, UBL4B, UBQLN3, UHRF2, OASL, NEDD8, SUMO2, RAD23A, TMUB1, UHRF1, UBC, PRKN
